Relations of Homo sapiens SETD3 in curated interaction databases, through Pathway Commons

SETD3 interacts with APLNR (IntAct/BioGRID) [PMID 28298427]; APP (BioGRID) [PMID 21832049]; BPHL (IntAct/BioGRID) [PMID 26186194, 28514442]; CMTR1 (BioGRID) [PMID 26344197]; EEA1 (BioGRID) [PMID 35831314]; ELAVL1 (BioGRID) [PMID 19322201]; GFPT1 (BioGRID) [PMID 26344197]; GMFB (BioGRID) [PMID 26344197]; ITSN1 (BioGRID) [PMID 22939629]; KCTD10 (BioGRID) [PMID 31280863]; LRRC15 (BioGRID) [PMID 33961781]; MSH2 (BioGRID) [PMID 35831314]; MYOD1 (BioGRID) [PMID 21832073]; NDOR1 (BioGRID) [PMID 22939629]; PCNA (IntAct) [PMID 26030842]; PMVK (IntAct/BioGRID) [PMID 28514442]; PRKN (BioGRID) [PMID 35509820]; RAD21 (BioGRID) [PMID 22145905]; RFC2 (BioGRID) [PMID 26186194]; RFC4 (BioGRID) [PMID 26186194]; RNASEH2A (BioGRID) [PMID 26344197]; SCPEP1 (BioGRID) [PMID 35831314]; SNX3 (IntAct/BioGRID) [PMID 26186194, 28514442]; SRPK1 (IntAct/BioGRID) [PMID 23602568]; TARDBP (BioGRID) [PMID 35831314].
SETD3 interacts with TCEA1 (BioGRID) [PMID 35831314]; TEX13A (IntAct/BioGRID) [PMID 28514442, 33961781]; TRIM25 (BioGRID) [PMID 29117863]; TRIM67 (BioGRID) [PMID 36215168]; XPO1 (BioGRID) [PMID 35831314].